GO term: karyogamy involved in conjugation with cellular fusion
Species: Candidozyma auris
Database: Gene Ontology annotations
Description: During sexual reproduction, the creation of a single nucleus from multiple nuclei as a result of fusing the lipid bilayers that surround each nuclei. This occurs after cytogamy.
Identifier: GO:0000742
Parent terms: is a karyogamy; part of conjugation with cellular fusion
Aspect: biological process
Evidence codes: IEA electronic annotation

Genes annotated directly (2):
- B9J08_002337: acts upstream of or within, IEA
- B9J08_003387: acts upstream of or within, IEA
